Organism: Mus musculus
Source: Mouse Genome Informatics, Mammalian Phenotype annotations of single-gene genotypes

Genes whose perturbation gives this phenotype (8):
- Abcg1 (ATP binding cassette subfamily G member 1): Abcg1<tm1Dgen>/Abcg1<tm1Dgen> PMID:16054053
- Adgrf5 (adhesion G protein-coupled receptor F5): Adgrf5<tm1.2Bstc>/Adgrf5<tm1.2Bstc> PMID:23684610
- Asah1 (N-acylsphingosine amidohydrolase 1): Asah1<tm1Medin>/Asah1<tm1Medin> PMID:23681708; Asah1<tm1.2Geno>/Asah1<tm1.2Geno> PMID:29908121
- Ldlr (low density lipoprotein receptor): Ldlr<Hlb301>/Ldlr<Hlb301>; Ldlr<Hlb301>/Ldlr<+>
- Mexis (macrophage expressed LXRa(NR1H3)-dependent amplifier of Abca1 transcription lncRNA): Mexis<tm1.1Pton>/Mexis<tm1.1Pton> PMID:29431742
- Npc1 (NPC intracellular cholesterol transporter 1): Npc1<nmf164>/Npc1<nmf164> PMID:22048958; Npc1<spm>/Npc1<spm> PMID:6315811; Npc1<m1N>/Npc1<m1N> PMID:26019327; 1 more
- Pla2g15 (phospholipase A2, group XV): Pla2g15<tm1.1Jash>/Pla2g15<tm1.1Jash> PMID:16880524
- Smpd1 (sphingomyelin phosphodiesterase 1, acid lysosomal): Smpd1<tm1Esc>/Smpd1<tm1Esc> PMID:12594290; Smpd1<tm1Wst>/Smpd1<tm1Wst> PMID:7600574

Phenotype: increased macrophage derived foam cell number
greater than normal number of a type of macrophage containing lipids in small vacuoles and typically seen in atherolosclerotic lesions, as well as other conditions
Identifier: MP:0004778
Parent terms: is a increased macrophage cell number; is a abnormal macrophage derived foam cell morphology; is a foam cell reticulosis
